Disease: autosomal dominant craniometaphyseal dysplasia
Species: Rattus norvegicus
Database: Rat Genome Database disease ontology annotations
Description: A craniometaphyseal dysplasia that has material basis in heterozygous mutation in the ANKH gene on chromosome 5p15.
Identifier: DOID:0080801
Synonyms: CMDD; CMDJ; CRANIOMETADIAPHYSEAL DYSPLASIA WORMIAN BONE TYPE; craniometaphyseal dysplasia, dominant type; craniometaphyseal dysplasia, Jackson type
Parent terms: is a autosomal dominant disease; is a craniometaphyseal dysplasia
Evidence codes: ISO sequence orthology

Genes annotated directly (1):
- Ankh (ANKH inorganic pyrophosphate transport regulator): ISO from CTD; ISO from OMIM; ISO PMID:11326272; 1 more
